# abnormality of the neck

Organism: Homo sapiens
Source: Harmonizome dataset HPO Gene-Disease Associations
Set type: phenotype
Association: gene-phenotype associations by mapping disease genes to disease phenotypes
Measurement: association by data aggregation

An abnormality of the neck. (Human Phenotype Ontology, HP_0000464)

Genes (299):
MGAT2, CRYAB, NRAS, SYNE1, PIEZO2, TCTN2, TRIM32, PNKD, NIPBL, ERCC6, ERCC1, HES7, SCN4A, ARVCF, CRBN, TNNT3, NEB, MESP2, PEX16, MKKS, SETBP1, PEX10, CEP290, FLNA, RAB3GAP2,
B3GLCT, WDR81, ECEL1, GNAS, RPS19, UBA1, CP, WASHC5, SDCCAG8, RMRP, DRD2, BBS4, GLE1, AKT1, FAM20C, KRAS, GPC3, NF1, LIMK1, KCNAB2, TRMT10A, GDF6, ZC4H2, RAB3GAP1, MAP2K2,
PABPN1, SEMA5A, KIFBP, TBX1, EYA1, COL2A1, FLNB, DHCR7, CTNND2, UFD1, FGFR1, NBN, ALDOA, RNU4ATAC, MYOT, MEGF8, EMD, SMC3, RB1, ACAN, FIG4, PEX1, KCNJ8, HIRA, MEOX1,
PEX5, TNNI2, RAB23, COL11A2, MTM1, TRAPPC9, BRAF, SELENON, SMAD4, GNE, PEX3, DES, TBX6, PEX2, LZTFL1, PUF60, ATP1A3, HNF1B, BUB1B, TBL2, ATRX, A2ML1, KAT6B, YWHAE, ARL6,
BBIP1, ANO3, ROBO3, GNPTG, TPM2, GCH1, RAD21, DDR2, GNS, TOR1A, SRCAP, EBP, GPC4, WNT5A, FOXC2, CCDC8, COLEC11, MECP2, SKI, CHRND, NBAS, SPRED1, BMPER, KBTBD13, HRAS,
CREBBP, CUL7, PNPLA2, PEX19, BCOR, AMER1, PEX26, RAB33B, IDUA, LBR, HYLS1, NOTCH2, CD96, RAPSN, PIGA, ANTXR2, SCP2, CRLF1, KIF22, PHF8, WDPCP, CFL2, LFNG, IGBP1, BBS10,
CNTN4, TFAP2A, ESCO2, TMCO1, ABCC6, CLIP2, ELN, HBA2, PRDM16, SLC16A2, EPHX1, ACTA1, TUBB4A, LMNA, CANT1, GPC6, HSPG2, CCDC22, COL11A1, PPP1R3A, CHD7, OBSL1, PTEN, CAV3, PRKRA,
NAA10, PEPD, PEX13, CHL1, BBS9, ZMPSTE24, DYM, THAP1, LHX1, PIGL, MYH3, TMEM43, INPPL1, GLB1, PTCH1, NLRP1, ATN1, TTN, PHGDH, IFT27, SLC52A3, GATA1, SIX1, SGCE, COMT,
MRPS22, PPARG, NOG, SOX9, PEX11B, GATA4, B3GAT3, SLC52A2, CHRNG, BBS12, ATP13A2, IDS, GDF3, DOK7, ACTB, FBN2, GTF2I, PALB2, TECPR2, GP1BB, SOS1, TRPV4, MRPS16, SHOC2, MKS1,
PEX6, GTF2IRD1, EFNB1, RAF1, LRP5, ANKRD11, INSR, SLC35D1, FGD1, PTPN11, B3GALT6, MED12, SEMA3E, HDAC8, XYLT1, COL6A2, SYNGAP1, ABCC9, BBS2, BBS5, TRIP11, COL6A3, OFD1, LHX3, HDAC4,
ACTG1, UBE2A, ROR2, LIFR, ATP7A, DLL3, KIF7, MPL, GATA2, BBS7, CHRNA1, ZDHHC15, HBA1, PAFAH1B1, TRAPPC2, TPM3, TTC8, WDR35, SLC26A2, MAPT, BAZ1B, SMS, CHST3, FTO, CHN1,
MAP2K1, PEX14, IRX5, NPHP1, ERCC2, PEX12, WNT7A, SMARCAL1, TGM6, RIT1, MYH7, FHL1, BBS1, TCF4, GUSB, SMC1A, GNAL, GFPT1, RFC2, GABRD, ERCC5, COL6A1, CNBP, CBL

Link: http://compbio.charite.de/hpoweb/showterm?id=HP:0000464
